Organism: Mus musculus
Source: Enrichr library Allen Brain Atlas 10x scRNA 2021
Set type: marker genes of a cell type
Resource: https://portal.brain-map.org/

Up-regulated or higher (38):
- Adamts6 (ADAM metallopeptidase with thrombospondin type 1 motif 6)
- Aff2 (AF4/FMR2 family, member 2)
- Hap1 (huntingtin-associated protein 1)
- Arrb1 (arrestin, beta 1)
- Atp1b3 (ATPase, Na+/K+ transporting, beta 3 polypeptide)
- Bpgm (2,3-bisphosphoglycerate mutase)
- Chrm2 (cholinergic receptor, muscarinic 2, cardiac)
- Col25a1 (collagen, type XXV, alpha 1)
- Ctla4 (cytotoxic T-lymphocyte-associated protein 4)
- Ctxn2 (cortexin 2)
- Cygb (cytoglobin)
- Dach1 (dachshund family transcription factor 1)
- Dusp26 (dual specificity phosphatase 26)
- Eda (ectodysplasin-A)
- Focad (focadhesin)
- Gm1604a (predicted gene 1604A)
- Gm38505 (predicted gene, 38505)
- Grb10 (growth factor receptor bound protein 10)
- Gsdme (gasdermin E)
- Klhl32 (kelch-like 32)
- L3mbtl4 (L3MBTL4 histone methyl-lysine binding protein)
- Minar2 (membrane integral NOTCH2 associated receptor 2)
- Mturn (maturin, neural progenitor differentiation regulator homolog (Xenopus))
- Myl6b (myosin, light polypeptide 6B)
- Nos1 (nitric oxide synthase 1, neuronal)
- Prmt2 (protein arginine N-methyltransferase 2)
- Rab39a (RAB39A, member RAS oncogene family)
- Rarb (retinoic acid receptor, beta)
- Resp18 (regulated endocrine-specific protein 18)
- Rims4 (regulating synaptic membrane exocytosis 4)
- Rpl13a (ribosomal protein L13A)
- Slc35b4 (solute carrier family 35, member B4)
- Srgap1 (SLIT-ROBO Rho GTPase activating protein 1)
- Tent5a (terminal nucleotidyltransferase 5A)
- Tox3 (TOX high mobility group box family member 3)
- Use1 (unconventional SNARE in the ER 1 homolog (S. cerevisiae))
- Vstm2b (V-set and transmembrane domain containing 2B)
- Zcchc12 (zinc finger, CCHC domain containing 12)

Down-regulated or lower (83):
- Slc4a10 (solute carrier family 4, sodium bicarbonate cotransporter-like, member 10)
- Camkv (CaM kinase-like vesicle-associated)
- Fam135b (family with sequence similarity 135, member B)
- Msra (methionine sulfoxide reductase A)
- Oip5os1 (Opa interacting protein 5, opposite strand 1)
- Lgi1 (leucine-rich repeat LGI family, member 1)
- Slc8a1 (solute carrier family 8 (sodium/calcium exchanger), member 1)
- Matk (megakaryocyte-associated tyrosine kinase)
- Olfm1 (olfactomedin 1)
- Cdk17 (cyclin dependent kinase 17)
- Rock2 (Rho-associated coiled-coil containing protein kinase 2)
- Shank1 (SH3 and multiple ankyrin repeat domains 1)
- Rsbn1l (round spermatid basic protein 1-like)
- Dlg4 (discs large MAGUK scaffold protein 4)
- Caln1 (calneuron 1)
- Timm13 (translocase of inner mitochondrial membrane 13)
- Cnnm1 (cyclin M1)
- Gramd1b (GRAM domain containing 1B)
- Rgs7 (regulator of G protein signaling 7)
- Tppp (tubulin polymerization promoting protein)
- BC005624 (cDNA sequence BC005624)
- Cdh2 (cadherin 2)
- Dlx6os1 (distal-less homeobox 6, opposite strand 1)
- Phf20l1 (PHD finger protein 20-like 1)
- Elmod1 (ELMO/CED-12 domain containing 1)
- Lrrtm3 (leucine rich repeat transmembrane neuronal 3)
- Brinp1 (bone morphogenic protein/retinoic acid inducible neural specific 1)
- Mir9-2hg (Mir9-2 host gene)
- B3galt1 (UDP-Gal:betaGlcNAc beta 1,3-galactosyltransferase, polypeptide 1)
- Ephx4 (epoxide hydrolase 4)
- Gas7 (growth arrest specific 7)
- Lrp1b (low density lipoprotein-related protein 1B)
- Sv2b (synaptic vesicle glycoprotein 2b)
- Trim9 (tripartite motif-containing 9)
- Prickle1 (prickle planar cell polarity protein 1)
- Rpp25 (ribonuclease P/MRP 25 subunit)
- Scn1b (sodium channel, voltage-gated, type I, beta)
- Osbpl1a (oxysterol binding protein-like 1A)
- Kcnb1 (potassium voltage gated channel, Shab-related subfamily, member 1)
- A830018L16Rik (RIKEN cDNA A830018L16 gene)
- Cx3cl1 (C-X3-C motif chemokine ligand 1)
- Chn1 (chimerin 1)
- Susd4 (sushi domain containing 4)
- Dab1 (disabled 1)
- Rbfox3 (RNA binding protein, fox-1 homolog (C. elegans) 3)
- Sorbs2 (sorbin and SH3 domain containing 2)
- Ptprj (protein tyrosine phosphatase receptor type J)
- Etl4 (enhancer trap locus 4)
- Hycc2 (hyccin PI4KA lipid kinase complex subunit 2)
- Camk2a (calcium/calmodulin-dependent protein kinase II alpha)
- Gabra1 (gamma-aminobutyric acid type A receptor subunit alpha 1)
- Ogfrl1 (opioid growth factor receptor-like 1)
- H2aj (H2J.A histone)
- Eef1a2 (eukaryotic translation elongation factor 1 alpha 2)
- Setbp1 (SET binding protein 1)
- Grm5 (glutamate receptor, metabotropic 5)
- Glp2r (glucagon-like peptide 2 receptor)
- Borcs7 (BLOC-1 related complex subunit 7)
- Cyria (CYFIP related Rac1 interactor A)
- Reps2 (RALBP1 associated Eps domain containing protein 2)
- Arhgef9 (CDC42 guanine nucleotide exchange factor 9)
- Bsn (bassoon)
- Mef2c (myocyte enhancer factor 2C)
- Atrnl1 (attractin like 1)
- Trim37 (tripartite motif-containing 37)
- Kcnq5 (potassium voltage-gated channel, subfamily Q, member 5)
- Nav2 (neuron navigator 2)
- Adgrl1 (adhesion G protein-coupled receptor L1)
- Atp2b2 (ATPase, Ca++ transporting, plasma membrane 2)
- Slc6a17 (solute carrier family 6 (neurotransmitter transporter), member 17)
- Lrrc4c (leucine rich repeat containing 4C)
- Camk2b (calcium/calmodulin-dependent protein kinase II, beta)
- Nlgn1 (neuroligin 1)
- Cacna2d1 (calcium channel, voltage-dependent, alpha2/delta subunit 1)
- Fam81a (family with sequence similarity 81, member A)
- Scn8a (sodium channel, voltage-gated, type VIII, alpha)
- Arf5 (ARF GTPase 5)
- Plppr4 (phospholipid phosphatase related 4)
- Nol4 (nucleolar protein 4)
- Ina (internexin neuronal intermediate filament protein, alpha)
- Stxbp5l (syntaxin binding protein 5-like)
- Cdkl5 (cyclin dependent kinase like 5)
- Kcnab2 (potassium voltage-gated channel, shaker-related subfamily, beta member 2)

Gene set: Mouse 60 Sst Chodl
